microRNA: mmu-miR-7656-5p
Species: Mus musculus
Database: DIANA-TarBase v9

Targets supported by HITS-CLIP (23):
Atp6v1a Cdc34 Clint1 Entpd6 Ep400 Fkbp8 Foxk1 Ggta1 Gpr137 Hapstr1 Kpna3 Krt16 Lnpep Naif1 Notch2 Npepps Ppig Rnft1 Rps6ka1 Sufu Zfp516 Zfp955b Zmiz1
